Organism: Homo sapiens
Source: Harmonizome dataset Pathway Commons Protein-Protein Interactions
Set type: interacting protein
Association: protein-protein associations from low-throughput or high-throughput protein-protein interaction data
Measurement: association by data aggregation

Genes (192):
CDC42 ZNF768 TUBA4A TUBA1C ARCN1 VIM CPSF6 TRIM33 TMPO TNPO2 TJP1 SKA3 SSBP1 UPF1 RAB23 ESS2 RAB3IP TOPBP1 ITGB1 WDR41 MARK2 APP BCAS2 XPO5 SEPTIN9
SNRPE RPL38 COX5B TERF2 SEC16A ABL1 PPIL1 SACK1D TNRC6C HMMR MYL6 COA5 AP3B1 CLASP1 CDK2 MYL12A TAF15 RPS19BP1 RCBTB1 ARL8B RPS14 TUBA1A NACA RPS28 LDHB
TUBG1 HOXB9 TP53 RAC3 TMED10 CUL2 PRPF31 YKT6 NUP50 THOC2 TXN MAZ PLS3 JUP HOXC9 GRB2 TFCP2 GTSE1 CTPS1 MSANTD4 ARL1 CELF2 FLYWCH1 POLR2A ALYREF
BCL7C CAMSAP3 RPS11 SERPINE1 TF RPL35A HSP90AA1 TIA1 TAF1 MSX1 C1orf35 MKI67 BACH1 SMARCA5 GATAD2A TIMM44 MARCKS HIKESHI RAB10 FIP1L1 LENG1 MYH10 SNX3 GIPC1 DNAJA2
HMGB1 GNL3L DNAJC9 RAB1A NUP155 WDR48 PDCD7 SNRPA MZT2B ASH2L CNOT12 PTBP3 CDC23 ANXA2 SMARCB1 RAE1 TARDBP CSE1L VAT1 RABAC1 SNRNP35 RPS4X PDCD6 NEFM RBM39
UPF2 GSTP1 UBL4A DAZAP1 XPO1 RPS7 ACTB ZMAT5 CDH2 LSM2 TES CDH1 HOXC8 CFL1 CAD HEY1 BET1 PRMT1 LSM14A ACTR1A ASF1A SRI GCN1 SF3B5 DES
TRIP11 RER1 MED30 SSRP1 KLF16 RBFOX2 RNPC3 TNPO1 ANAPC10 HOXA9 IPO5 SNAP29 GFAP PRC1 CHAF1A HNRNPA1 RPS27 DYNLL2 UBC CTNNB1 YIPF1 SRP19 RPL30 RPS10 SEC24B
CEP55 PRPF19 MAP7D2 IER3IP1 COL1A1 PXN TUBB RPRD1A NCOR1 MED8 CCDC59 RPL11 OCLN RAN FIS1 RALA H1-3

Gene list: RAB8B
RAB8B, member RAS oncogene family. RAB proteins, like RAB8B, are low molecular mass monomeric GTPases that localize on the cytoplasmic surfaces of distinct membrane-bound organelles. RAB proteins function in intracellular vesicle transport by aiding in the docking and/or fusion of vesicles with their target membranes (summary by Chen et al., 1997 [PubMed 9030196]).[supplied by OMIM, Nov 2010] (NCBI Entrez Gene Database, 51762)
Link: http://www.ncbi.nlm.nih.gov/gene/51762
